# Human papillomavirus 133 E1 (gene: E1)

Organism: Homo sapiens
Source: Enrichr library Virus-Host PPI P-HIPSTer 2020
Set type: human proteins that interact, or are predicted to interact, with a virus or viral protein
Resource: http://phipster.org/

Genes (36):
ATM BRCA1 CD8A ELAVL1 ESR1 EZR GRB2 MSN NPM1 PFAS RAD23B RB1 RBL1 RBL2 SFN SQSTM1 SRC STAT1 STAT3 SUMO1 SUMO2 TAP2 TARS1 TERF1 TERF2
TK1 UBC UBD VCAM1 VCP YWHAB YWHAE YWHAG YWHAH YWHAQ YWHAZ
